Organism: Homo sapiens
Source: Alliance of Genome Resources disease annotations
Evidence codes: IAGP association of genotype and phenotype

Associated genes (1):
- MAP2K2 (mitogen-activated protein kinase kinase 2): implicated, IAGP; IAGP PMID:20358587

Disease: cardiofaciocutaneous syndrome 4
A cardiofaciocutaneous syndrome that has material basis in heterozygous mutation in the MAPK2K2 gene on chromosome 19p13.3.
Identifier: DOID:0111463
Synonyms: CFC4; MAP2K2-RELATED CONDITION
Parent terms: is a autosomal dominant disease; is a cardiofaciocutaneous syndrome
